microRNA set: KLHL36
Species: Homo sapiens
Database: miEAA, miRTarBase mature

microRNAs (80):
- hsa-miR-7854-3p
- hsa-miR-7106-5p
- hsa-miR-519a-3p
- hsa-miR-371b-5p
- hsa-miR-4710
- hsa-miR-616-5p
- hsa-miR-30b-3p
- hsa-miR-371a-5p
- hsa-miR-2392
- hsa-miR-3686
- hsa-miR-4790-3p
- hsa-miR-6799-5p
- hsa-miR-6848-3p
- hsa-miR-519d-3p
- hsa-miR-5587-5p
- hsa-miR-6779-3p
- hsa-miR-6785-5p
- hsa-miR-1273h-5p
- hsa-miR-301a-3p
- hsa-miR-1185-5p
- hsa-miR-3689a-3p
- hsa-miR-3679-5p
- hsa-miR-130a-3p
- hsa-miR-17-5p
- hsa-miR-4797-5p
- hsa-miR-4295
- hsa-miR-519c-3p
- hsa-miR-6779-5p
- hsa-miR-3609
- hsa-miR-3689b-3p
- hsa-miR-519b-3p
- hsa-miR-6791-5p
- hsa-miR-4292
- hsa-miR-4279
- hsa-miR-6747-3p
- hsa-miR-3605-5p
- hsa-miR-1976
- hsa-miR-4796-3p
- hsa-miR-4778-5p
- hsa-miR-20a-5p
- hsa-miR-106a-5p
- hsa-miR-372-5p
- hsa-miR-6883-5p
- hsa-miR-498-5p
- hsa-miR-149-3p
- hsa-miR-373-5p
- hsa-miR-1233-3p
- hsa-miR-6843-3p
- hsa-miR-4728-5p
- hsa-miR-301b-3p
- hsa-miR-93-5p
- hsa-miR-106b-5p
- hsa-miR-139-5p
- hsa-miR-454-3p
- hsa-miR-6853-3p
- hsa-miR-548ah-5p
- hsa-miR-92a-3p
- hsa-miR-4289
- hsa-miR-3192-5p
- hsa-miR-3160-3p
- hsa-miR-3689d
- hsa-miR-6851-5p
- hsa-miR-4696
- hsa-miR-6801-5p
- hsa-miR-4722-3p
- hsa-miR-218-2-3p
- hsa-miR-1293
- hsa-miR-3689c
- hsa-miR-433-5p
- hsa-miR-6077
- hsa-miR-3666
- hsa-miR-6780a-5p
- hsa-miR-130b-3p
- hsa-miR-526b-3p
- hsa-miR-20b-5p
- hsa-miR-6727-3p
- hsa-miR-6823-5p
- hsa-miR-323a-5p
- hsa-miR-3618
- hsa-miR-4483
